Organism: Rattus norvegicus
Source: Alliance of Genome Resources disease annotations
Evidence codes: IEA electronic annotation

Associated genes (1):
- Klhl40 (kelch-like family member 40): implicated via orthology, IEA based on KLHL40 (Hsa), Klhl40 (Mmu)

Disease: nemaline myopathy 8
A nemaline myopathy characterized by fetal akinesia or hypokinesia, followed by contractures, fractures, respiratory failure, and swallowing difficulties apparent at birth that has material basis in homozygous or compound heterozygous mutation in the KLHL40 gene on chromosome 3p22.
Identifier: DOID:0110930
Synonyms: NEM8; nemaline myopathy 8, autosomal recessive
Parent terms: is a autosomal recessive disease; is a nemaline myopathy
